# Decreased Skeletal Muscle Mass MP:0004819

Organism: Mus musculus
Source: Enrichr library MGI Mammalian Phenotype Level 4 2024
Set type: genes associated with a phenotype
Resource: http://www.informatics.jax.org/

Genes (60):
- Asnsd1 (asparagine synthetase domain containing 1)
- Barx2 (BarH-like homeobox 2)
- Cacna1s (calcium channel, voltage-dependent, L type, alpha 1S subunit)
- Cacnb1 (calcium channel, voltage-dependent, beta 1 subunit)
- Capn3 (calpain 3)
- Chchd10 (coiled-coil-helix-coiled-coil-helix domain containing 10)
- Col6a1 (collagen, type VI, alpha 1)
- Dll1 (delta like canonical Notch ligand 1)
- Dmd (dystrophin, muscular dystrophy)
- Dnajc5 (DnaJ heat shock protein family (Hsp40) member C5)
- Dnm2 (dynamin 2)
- Dock1 (dedicator of cytokinesis 1)
- Eef1a2 (eukaryotic translation elongation factor 1 alpha 2)
- Eif2ak4 (eukaryotic translation initiation factor 2 alpha kinase 4)
- Eif3f (eukaryotic translation initiation factor 3, subunit F)
- Ercc1 (excision repair cross-complementing rodent repair deficiency, complementation group 1)
- Flnc (filamin C, gamma)
- Foxn1 (forkhead box N1)
- Fst (follistatin)
- Gaa (glucosidase, alpha, acid)
- Gab1 (growth factor receptor bound protein 2-associated protein 1)
- Gmppa (GDP-mannose pyrophosphorylase A)
- Hat1 (histone aminotransferase 1)
- Hrc (histidine rich calcium binding protein)
- Itgb1 (integrin beta 1 (fibronectin receptor beta))
- Lamc1 (laminin, gamma 1)
- Lbx1 (ladybird homeobox 1)
- Lep (leptin)
- Mcoln1 (mucolipin 1)
- Meox2 (mesenchyme homeobox 2)
- Met (met proto-oncogene, receptor tyrosine kinase)
- Mtm1 (X-linked myotubular myopathy gene 1)
- Musk (muscle, skeletal, receptor tyrosine kinase)
- Mybpc1 (myosin binding protein C, slow-type)
- Myh1 (myosin, heavy polypeptide 1, skeletal muscle, adult)
- Myh4 (myosin, heavy polypeptide 4, skeletal muscle)
- Myog (myogenin)
- Naca (nascent polypeptide-associated complex alpha polypeptide)
- Nmnat2 (nicotinamide nucleotide adenylyltransferase 2)
- Pax7 (paired box 7)
- Pcsk1 (proprotein convertase subtilisin/kexin type 1)
- Pik3ca (phosphatidylinositol-4,5-bisphosphate 3-kinase catalytic subunit alpha)
- Polg (polymerase (DNA directed), gamma)
- Ppard (peroxisome proliferator activator receptor delta)
- Ryr1 (ryanodine receptor 1, skeletal muscle)
- Scyl1 (SCY1-like 1 (S. cerevisiae))
- Sec61a1 (SEC61 translocon subunit alpha 1)
- Selenon (selenoprotein N)
- Six1 (sine oculis-related homeobox 1)
- Ski (ski proto-oncogene)
- Slc2a4 (solute carrier family 2 (facilitated glucose transporter), member 4)
- Sod2 (superoxide dismutase 2, mitochondrial)
- Srpk3 (serine/arginine-rich protein specific kinase 3)
- Stac3 (SH3 and cysteine rich domain 3)
- Synm (synemin, intermediate filament protein)
- Tbx15 (T-box 15)
- Traf2 (TNF receptor-associated factor 2)
- Trp53 (transformation related protein 53)
- Ubr1 (ubiquitin protein ligase E3 component n-recognin 1)
- Vcp (valosin containing protein)
